Organism: Drosophila melanogaster
Source: Alliance of Genome Resources disease annotations
Evidence codes: IEA electronic annotation

Associated genes (25):
- aurA (aurora A): implicated, CEA (aurA<8839>) PMID:17182870; CEA (aurA<8839>) PMID:29467187
- brat: implicated, CEA (P{UAS-brat.RNAi.U}unspecified) PMID:29742423; CEA (P{TRiP.HMS01121}unspecified) PMID:37935464; CEA (Df(2L)ED1272|brat<chs>) PMID:30126833; 15 more
- Cdk5 (Cyclin-dependent kinase 5): implicated via orthology, IEA based on CDK5 (Hsa)
- chinmo (Chronologically inappropriate morphogenesis): implicated, CEA (brat<11>|chinmo<1>) PMID:27296804; CEA (P{KK109284}unspecified|P{TRiP.HMS00036}unspecified) PMID:27296804; CEA (P{UAS-chinmo.fl}unspecified) PMID:27296804; 1 more
- dlg1 (discs large 1): implicated, CEA (P{GD4689}unspecified|P{UAS-Ras85D.V12.U}unspecified) PMID:34768763
- dpn (deadpan): implicated, CEA (P{UAS-dpn.W}unspecified) PMID:26258683; CEA (P{UAS-dpn.U}unspecified) PMID:26760213
- l(2)gl (lethal (2) giant larvae): implicated, CEA (l(2)gl<4>) PMID:14500904; CEA (l(2)gl<1>) PMID:16564014; CEA (l(2)gl<4>|l(2)gl<1>) PMID:16564014; 3 more
- l(3)mbt: implicated, CEA (l(3)mbt<ts1>) PMID:28855394; CEA (l(3)mbt<E2>|l(3)mbt<ts1>) PMID:31453329; CEA (l(3)mbt<GM76>|Df(3R)D605) PMID:21857667; 13 more
- mira (miranda): implicated, CEA (mira<ZZ176>) PMID:16142234
- Myc (Myc): implicated, CEA (P{UAS-Myc.Z}unspecified) PMID:37935464
- N (Notch): implicated, CEA (P{UAS-N.V5}unspecified) PMID:35077680; CEA (P{UAS-N.ICN}unspecified) PMID:17182870
- nerfin-1 (nervous fingers 1): implicated, CEA (nerfin-1<159>) PMID:27296804
- numb (numb): implicated, CEA (P{PZ}numb<03235>) PMID:16142234
- pins (partner of inscuteable): implicated, CEA (pins<P62>|pins<P89>) PMID:16142234
- pros (prospero): implicated, CEA (pros<17>) PMID:16142234; CEA (pros<17>) PMID:16564014; CEA (pros<17>) PMID:16774999; 6 more
- Ras85D (Ras oncogene at 85D): implicated, CEA (P{KK101055}unspecified|P{UAS-Ras85D.V12.U}unspecified) PMID:34768763; CEA (P{KK100777}unspecified|P{UAS-Ras85D.V12.U}unspecified) PMID:34768763; CEA (scrib<673>|P{UAS-Ras85D.V12.U}unspecified) PMID:34768763; 1 more
- scrib (scribble): implicated, CEA (scrib<673>|P{UAS-Ras85D.V12.U}unspecified) PMID:34768763
- shg (shotgun): marker via orthology, IEA based on PCDH1 (Hsa)
- sm (smooth): marker via orthology, IEA based on HNRNPL (Hsa)
- tll (tailless): implicated, CEA (P{UAS-tll.K}unspecified) PMID:32073402
- Top2 (Topoisomerase 2): marker via orthology, IEA based on TOP2A (Hsa)
- Vps26 (Vacuolar protein sorting 26): implicated, CEA (P{TRiP.HMS01769}unspecified) PMID:30176986
- Vps35 (Vacuolar protein sorting 35): implicated, CEA (Vps35<E42>) PMID:30176986
- vtd (verthandi): implicated via orthology, IEA based on rad21a (Dre)
- wts (warts): implicated, CEA (P{KK101055}unspecified|P{UAS-Ras85D.V12.U}unspecified) PMID:34768763

Further genes annotated to more specific terms (221):
CaMKII, eEF2, p23, lok, l(2)k09022, Mdr50, Mdr65, fh, dpp, PCNA, Idgf6, Galphas, GstT4, dally, krz, His3.3B, Med, Ccn, Su(fu), bel, Kdm4A, Shawl, CG4438, Ptp4E, vg,
phu, Ctl1, Alp10, unc-104, Idgf4, Ddr, gb, Dsor1, Cad87A, XRCC1, Shc, Apc2, orb, cact, agt, Shaw, Arp3, Atg6, inaC, Cht10, Rtel1, Pi3K92E, Lztr1, Nedd8, CG2082,
CG11444, B-H2, Sk2, Cdk4, Hmbs, Usp8, arm, betaTub60D, RpL35A, Snr1, egg, ci, Alk, NKAIN, aPKC, CG7772, NSD, betaTub85D, fabp, ltl, Cht7, Fas3, Mdr49, Set, Cht9,
Caf1-105, awd, htl, gig, B-H1, Drice, Fbp2, Adhr, CG43366, Gprk1, asp, RpL5, Alp5, fw, Bhmt, Alp8, Spn85F, Wdr62, CG4842, Nf1, slbo, Nadsyn, Pcmt, E(z), rl,
Pvr, DAT, Kdm4B, Alp12, mTor, Psi, Fas2, PolE1, Alp7, Atg7, Nos, Raf, Pten, Alp2, dap, Idgf1, CG13950, Dcp-1, CG10621, Akt, CG9010, Idgf2, lin-28, SdhA, XNP,
CG17528, Dok, lic, Egfr, Xpd, bbg, Det, PCNA2, GstT1, stv, SiaT, Hsc70-3, Dsp1, Cyp303a1, ptc, Alp6, Mnn1, Brd7-9, spn-B, GstT3, CG17698, btl, mre11, fkh, His3.3A,
osa, smo, csul, JhI-21, Alp4, Hasp, not, Alp11, ltk, Alp9, Pvf1, CtsB, Pdh, CG1847, p53, MESK2, Cirl, Spn27A, sima, InR, Spn28Dc, Tet2, EndoA, HDAC3, Idgf5,
Pc, Rbf2, Fili, GstT2, Caf1-180, Idh, Apc, Gapdh1, Sirt2, Stat92E, DNAlig4, mnd, Pi3K21B, Decay, Idgf3, PHDP, Sb, mav, Ercc1, Elp1, Cont, CG10226, betaTub56D, CycD, smal,
Alp1, Sk1, Pkc53E, Kdm5, betaTub97EF, dtr, Tet, wit, phtm, E2f1, Tes, Gapdh2, CG18814, Nrg, Np, SmE, Sox102F, Gas41, mus201, Ptp10D, Fadd

Disease: brain cancer
A central nervous system cancer that is characterized by the growth of abnormal cells in the tissues of the brain.
Identifier: DOID:1319
Synonyms: brain cancers; brain neoplasm, adult; cancer of brain; malignant brain tumour; malignant primary brain neoplasm; malignant primary brain tumor
Parent terms: is a central nervous system cancer; is a Brain Neoplasms
Child terms with annotated genes: brain glioma (25); supratentorial cancer (135); atypical teratoid rhabdoid tumor (2); high grade glioma (181); germinoma (33); infratentorial cancer (18)
